Gene set: map2k1
Species: Homo sapiens
Database: Harmonizome dataset GeneRIF Biological Term Annotations
Description: mitogen-activated protein kinase kinase 1. The protein encoded by this gene is a member of the dual specificity protein kinase family, which acts as a mitogen-activated protein (MAP) kinase kinase. MAP kinases, also known as extracellular signal-regulated kinases (ERKs), act as an integration point for multiple biochemical signals. This protein kinase lies upstream of MAP kinases and stimulates the enzymatic activity of MAP kinases upon wide variety of extra- and intracellular signals. As an essential component of MAP kinase signal transduction pathway, this kinase is involved in many cellular processes such as proliferation, differentiation, transcription regulation and development. [provided by RefSeq, Jul 2008] (NCBI Entrez Gene Database, 5604)
Set type: biological term
Association: gene-biological term associations from literature-supported statements describing functions of genes
Measurement: association by literature curation

Genes (4):
- BRAF (B-Raf proto-oncogene, serine/threonine kinase)
- MAP3K21 (mitogen-activated protein kinase kinase kinase 21)
- MAP2K1 (mitogen-activated protein kinase kinase 1)
- MAP2K2 (mitogen-activated protein kinase kinase 2)
